AHDC1-related intellectual disability-obstructive sleep apnea-mild dysmorphism syndrome ORPHA:412069
Homo sapiens, Enrichr library Orphanet Augmented 2021

Set type: genes associated with a disease
Resource: http://www.orphadata.org/

Genes (101):
BRD4 MARK4 SOX12 SBF1 MAP7D1 PKD1 SIN3B SELENON ZDHHC8 PRR12 SKI NCKAP5L MTCL2 HCFC1 KLC2 ZMIZ2 ATN1 ZC3H7B NCOR2 CLSTN1 DMPK RERE GPSM1 SETD1A PTOV1
ARVCF CIC MTSS2 FBRSL1 CTIF DLGAP4 AP2A1 REXO1 NLGN2 SCRIB MAP4 ZNF358 ARHGAP33 PACS2 DVL3 MIB2 AHDC1 TMEM8B PPP1R37 RABL6 MTA1 ACAP3 TNK2 PIP5K1C ZNF579
ULK1 MPRIP ANKRD11 BCL9L SCAF1 TNRC18 SAMD4B AP3D1 ANO8 FOXP4 RFX1 KHSRP GLIS2 CRTC1 ZNF512B EP400 ZNF865 SYNGAP1 KMT2B NUMBL MGRN1 RAB11FIP3 LZTS2 TNPO2 WIZ
CIZ1 AGRN SCAMP4 BICRA GPC1 LLGL1 ADGRL1 CASKIN2 SEMA6C RAI1 DMWD PTPN23 TSC2 TMEM240 BTBD2 EPN1 PRRC2B MEGF8 ZMIZ1 MNT EVI5L RAB11B MLLT1 SRRM2 PLXNA3
RNF208
